Gene group: G protein subunits beta (GNB)
Species: Homo sapiens
Database: HGNC gene groups
Description: Guanine nucleotide binding proteins (G proteins) are membrane-associated, heterotrimeric proteins composed of three subunits: alpha, beta and gamma. This entry consists of the G protein beta subunit, which assumes a barrel-shaped beta-propeller structure containing WD-40 repeats preceded by an N-terminal alpha helix. The beta subunit forms a stable dimer with the gamma subunit. The alpha subunit only contacts the beta subunit in the dimer, lying on the opposite face from the gamma subunit.
Identifier: HGNC group 1430
Parent terms: subgroup of Heterotrimeric G proteins

Members (5):
GNB1, GNB5, GNB3, GNB2, GNB4
